# brachycephaly, trichomegaly, and developmental delay

Organism: Homo sapiens
Source: GenCC gene-disease validity submissions

Genes (1):
- RPS23 (ribosomal protein S23): limited (unknown, Labcorp Genetics (formerly Invitae)) PMID:26982655 PMID:28257692; moderate (autosomal dominant, PanelApp Australia) PMID:28257692; strong (autosomal dominant, G2P) PMID:28257692

Identifier: MONDO:0044311
